Gene set: P5.pap(WBbt:0007254)
Species: Caenorhabditis elegans
Database: WormEnrichr library Anatomic Associations WormBase 2018
Set type: genes associated with an anatomical structure

Genes (28):
- alx-1 (Apoptosis-linked gene 2-interacting protein X 1)
- cdf-1 (Cation diffusion facilitator family protein 1;Zinc transporter 1)
- ceh-20 (Homeobox protein ceh-20)
- cki-2 (Cyclin-dependent kinase inhibitor domain-containing protein)
- cwn-2 (Protein Wnt-2)
- dab-1 (PID domain-containing protein)
- daf-12 (Nuclear hormone receptor HR3;Nuclear hormone receptor family member daf-12)
- ddb-1 (DNA damage-binding protein 1)
- dep-1 (Receptor-type tyrosine-protein phosphatase dep-1)
- dre-1 (F-box domain-containing protein;F-box protein dre-1)
- ect-2 (Protein ECT2)
- egl-17 (uncharacterized protein)
- egl-18 (Putative transcription factor egl-18)
- eor-1 (C2H2-type domain-containing protein;Zinc finger protein)
- eor-2 (EOR-2)
- eps-8 (SAM domain-containing protein;SH3 domain-containing protein)
- let-765 (Protein strawberry notch homolog)
- lin-17 (Frizzled-4)
- lin-25 (Protein lin-25)
- lin-36 (Protein lin-36)
- lst-5 (C2H2-type domain-containing protein)
- mir-84 (ncRNA)
- mom-2 (Protein mom-2)
- plx-1 (Sema domain-containing protein)
- sel-2 (Putative neurobeachin homolog)
- smp-1 (Sema domain-containing protein;Semaphorin-1A)
- sur-2 (Mediator of RNA polymerase II transcription subunit 23)
- vang-1 (Vang-like protein)
